Organism: Homo sapiens
Source: Harmonizome dataset PFOCR Pathway Figure Associations 2023
Set type: pathway

Genes (7):
CCN2 SMAD1 SMAD2 SMAD4 TGFBR1 SMAD3 PAK2

Gene list: PMC2746747__F1
Molecular ablation of TGFB signaling pathways by tyrosine kinase inhibition: The coming of a promising new era in the treatment of tissue fibrosis (Pathway Figure Optical Character Recognition, )
Study: PMC2746747
Link: https://pfocr.wikipathways.org/figures/PMC2746747__F1.html
